Organism: Homo sapiens
Source: ChEA3 tissue library, urinary
Content: genes co-expressed with the factor in samples of this tissue

Co-expressed genes (300):
IRAK1BP1, FAM120C, AL596220.1, AC138517.6, CTD-2179L22.1, BORCS8, CHRNA2, TAC4, CACNG2, FAM180B, CYLC2, KASH5, AL138479.3, SRRM4, RP1-130L23.1, C10orf53, ACTG1P9, RP11-157L3.11, OR7E162P, KRT26, THAP12P9, OR7A17, PLA2G7, RP11-814E24.1, RP11-12A20.7,
CD180, CTB-95D12.1, ACTG1P17, GPR21, HSP90AB7P, FOXL2NB, CACNG3, PIPSL, RP3-393P12.1, NDUFB5P1, TREML2, OLA1P1, RBMY2FP, GPX6, DRC5, RPL7P57, HNRNPA3P15, DHX9P1, BRAFP1, HNRNPA3P1, RIOK3P1, FAM216B, RP4-791C19.1, AGGF1P8, RPH3A,
HSP90B2P, OR7E59P, GOLGA2P11, RP11-57K17.1, RP11-697N18.1, RP11-1217F2.1, UBBP1, RP11-161H23.10, AC073065.3, RP11-334L9.1, RP11-124D2.7, LST1, PTGES3P1, ARL2BPP2, DMRT1, HNRNPH1P3, KLHL32, RPL7P11, POTEJ, EIF5P1, RP11-759L5.2, HNRNPA1P18, GFRAL, NUCKS1P1, RP11-506H20.2,
RP11-32B5.1, HSP90AB3P, RP11-241J12.3, MTHFD1P1, CTC-325H20.7, RP11-386M24.4, RPL23AP66, PTMAP8, RP11-641A6.5, RANP3, HNRNPA1P43, RPL4P4, CCN5, RP4-682C21.2, FCN1, CTD-2122P11.1, AC005795.1, WASF4P, PMP2, PAX4, AC109631.1, SPATA2P1, HNRNPA3P2, AC013470.6, RP11-603K19.1,
DNAJA1P5, RP11-23F23.3, HSP90AA6P, RP6-218J18.2, RP11-329A14.2, AC005077.7, AC007238.1, PDIA3P1, PTBP1P, DAZAP2P1, COP1P1, RP11-343B5.1, RPL30P2, RAP1BP1, SMIM21, RP11-722G7.1, RP11-585F1.8, RP11-490K7.1, HMGN2P22, AC009413.2, EEF1B2P6, AC012066.1, UBBP4, UBBP3, RPS4XP10,
RPL17P51, GAPDHP51, RP11-313E4.1, CTC-512J14.7, AC108039.1, RPS4XP3, KCNJ5, SSX5, IL5RA, RBMXP4, CTD-2102P23.1, MTRNR2L13, H3-5, RP11-1109M24.14, AC002056.3, RP11-746M1.8, DYNLL1P3, HNRNPA1P64, CLUHP6, RP11-411B10.5, AF131215.1, RP13-75G22.1, RP11-680L20.1, NACA3P, ABCF2P1,
ANP32BP3, RP1-146I3.1, EEF1B2P2, ACTG1P21, LARP4P, RPS7P11, RP11-129H15.4, HSPA1L, NPM1P49, RP11-154D3.1, AC104076.2, RP11-92C4.4, NPM1P43, CYCSP29, RP11-166J22.1, RPL4P3, RP11-214N15.5, AC114755.4, SEPTIN7P8, ARL6IP1P1, HSP90AB6P, RP11-30M20.1, RAP1AP, TARM1, RP11-359B20.1,
RPS4XP6, RP1-319M7.2, PTMAP2, HNRNPA1P46, CTA-714B7.4, RP11-804H8.5, RPL7AP38, RPSAP28, RP1-136J15.5, RP11-229A12.2, RP11-440K22.1, CTD-2269E23.2, USP8P1, EEF1A1P17, ST13P18, RP11-110J1.2, AC017079.3, RP11-325P15.2, RP11-295H24.3, CSNK1A1L, RP6-204F4.2, DNAJB1P1, RP11-524L6.2, COPS5P1, PA2G4P2,
RP11-482L11.1, RPL5P29, ELL2P1, RP11-538P18.1, CCT5P1, GRIA1, EEF1A1P27, NPM1P6, RP11-572M11.2, RP4-580O19.2, RP11-666O2.5, EEF1A1P12, AC099535.4, RPS7P6, RP4-803A2.1, RP11-641C17.1, RPL36AP6, SDAD1P2, AC019109.1, RP5-836E8.1, RPLP1P11, RP4-775C13.1, GRK6P1, TARDBPP1, CTB-85P21.1,
VWA8P1, BTF3L4P3, SUCLA2P3, RP11-51O6.1, SSX13P, RP11-676M6.1, ALDOAP2, ZNF625, RP11-434I12.5, HNRNPH1P2, R3HDM2P2, RP11-305L7.5, RPL21P6, PRKAR1AP1, CHCHD3P3, TCP1P1, POTEKP, RP11-126D17.1, PFN1P1, PSAPL1, GS1-388B5.1, RP11-252I13.1, SERBP1P6, ATP5MGL, RP11-147K6.2,
TUBB4BP7, AC068137.13, CTNNA1P1, SNRPCP8, BIRC8, RP3-406A7.3, RPL29P24, RP11-549B18.3, RP11-956A19.1, RP11-37J13.1, PFN1P11, RP11-438L7.3, UBE2NL, HNRNPA3P16, PRR13P4, AC016712.2, PTP4A1P2, SDC4P, SLC18A1, CTD-2200P10.1, RP11-347H15.2, AC079305.5, RP11-204K16.1, KCNK10, BMPR1AP1,
RPS8P3, RP11-672L10.5, RPL17P20, CLIC4P1, RPL7L1P12, CD300E, IPO7P2, CTC-398G3.2, CDV3P1, HLA-F, RP1-182O16.1, HSPA8P14, RP11-548K12.2, RP11-480I12.2, YWHAQP7, ANKLE1, RPL35P5, DPH3P1, RP11-185N2.1, EEF1A1P7, RP11-241F15.9, RP11-574M7.2, RP11-369G6.2, RPL18P13, PSMA6P1

Transcription factor: ZNF233 (zinc finger protein 233)
